protein deneddylation
Homo sapiens, Harmonizome dataset GO Biological Process Annotations 2015

The removal of a ubiquitin-like protein of the NEDD8 type from a protein. (Gene Ontology, GO_0000338)

Link: http://amigo.geneontology.org/amigo/term/GO:0000338
Set type: biological process

Genes (12):
COPS7A, TOR1A, SENP8, COPS2, COPS3, GPS1, COPS7B, FAM76B, COPS8, COPS6, COPS5, COPS4
